Organism: Homo sapiens
Source: ChEA3 tissue library, osteoblast
Content: genes co-expressed with the factor in samples of this tissue

Co-expressed genes (300):
RP11-192H23.4, SLC22A20P, AMDHD1, RNASE10, YBX1P9, FCHO1, MS4A4E, METTL21A, TMEM52B, RP11-302F12.2, SLC12A3, HOXB1, PPP1R26P4, CSF3R, SALL1P1, AC079325.5, AP006294.2, C10orf120, CTD-3187F8.12, CYB5AP4, GLT6D1, KRTAP19-4, NMNAT1P2, NMS, OPN1MW3,
OR4K6P, OR56A3, OR7A10, PRSS38, RARRES2P3, RP11-112L18.1, RP11-447E20.1, RP11-53M11.5, RP11-548K12.9, SLC2AXP1, SPINT3, TMEM202, OR4N1P, PRAMEF11, RETNLB, NOTCH4, SKIDA1, AC009060.1, OR2T3, SLC4A1APP2, TAS1R2, ATAD3C, TPSB2, SLC38A9, OR2AT1P,
CKBP1, HMGB1P8, UCN3, PSPN, KIR2DL3, RP11-1348G14.7, ZNRF4, AC005033.6, BSNDP4, IGLV4-3, VCX, TATDN2P1, VCX3A, ATP1A4, ADRA1A, TSEN2P1, ASB18, RBBP8NL, GPR37L1, AC009945.4, GRAMD2A, HYPK, MAPKBP1, DRD5P2, HTR1E,
AHCYP5, C15orf40, RP5-875O13.6, AC068042.1, FAM166AP5, IFNWP15, IGHV3-73, KLF3P2, KRTAP10-10, NANOGP2, NDUFB9P3, OR10H1, OR4L1, OR8A2P, RP11-453O22.1, RP11-521P1.1, RP4-614C10.5, ZFYVE9P1, C4orf36, NFAM1, DDX39AP1, FUT6, OR2Y1, RP11-536C10.14, PTK6,
SLC44A3-AS1, CCDC27, TRIM41, RP11-804M7.1, OR10AH1P, OR56A7P, OR6C74, RP11-285M22.2, RP11-583F24.5, OR51C1, LA16C-60G3.7, CTB-52I2.3, SHE, ZDHHC24, RP11-124D2.7, PPP1R10P1, IL40, CFC1, ELOCP33, ADAD1, RP11-498E11.2, KIF6, TMEM266, KRT8P10, LRRTM4,
SLC22A7, SLC26A8, GH1, TRIM40, CES3, SEC14L4, DYDC1, DOC2A, DEFB132, MED9, RP11-809N15.3, PCED1CP, PRR23B, AC008069.2, AGXT, BASP1P1, AC092568.1, FAM32BP, HMHB1, CLVS1, RP11-8P13.1, RP11-795A2.2, CD300LG, HRG, CICP8,
FFAR3, TRIM73, CTD-3088G3.8, KRTAP19-2, RP11-185O21.1, RP11-96J19.4, RP11-983G14.5, SSX8P, TSSC2, CIMIP1, KRT127P, RP11-270M14.1, RP11-322L17.1, GXYLT1P2, AKAP8P1, LILRA4, MMP27, HYAL6P, RP11-56P9.10, C2CD3, PGLYRP2, LRRK1, CEACAM18, PRND, SNTG1,
NOS2P3, SRMP1, KIR2DL4, KLK10, HM190170.1, BCL2L15, FCAR, WIZP1, CD22, ZSCAN22, HMGB1P28, SLA2, SVOP, IL9RP2, KRTAP10-1, OR51G1, CDK5P1, STAP2, ATP4A, GPR12, ANP32CP, OR2AT4, SPATA31C1, NLRP12, BEND2,
SLC17A3, SLC37A2, RAX, AC016908.1, ADIPOR1P2, ANKRD26P3, CRYGEP, CTC-344H19.6, CTC-394G3.2, CTD-2026D23.1, HNRNPH3P1, MTND6P25, OR1D2, OR2AJ1, OR4F14P, OR5D13, OR7A11P, OR7E85P, OR7H1P, OR8B12, RP11-197P3.1, RP11-307N16.7, RP11-758H6.1, RP11-796L2.1, RP4-775D17.1,
SDHDP1, VN1R96P, XXBAC-BPG118E17.10, OR10H2, PRR20A, PRR20B, PRR20D, PRR20E, SALL4P2, CLEC4M, LHFPL4, PRR20C, MAP2K7, OR4A14P, MEP1A, MUC16, PGA3, CNN2P8, CTBP2P3, TLR7, ZNF556, CRX, OR7E41P, OR8B2, RP11-560A7.1,
RP11-822E23.5, KCNC2, SGSM1, RP11-342M1.7, LOXHD1, COL28A1, UBQLN3, NIFKP8, PIGR, KRT33A, SLC36A2, TERB1, RP11-22N12.2, ACTRT1, MRPS36P2, AC010287.1, BBS5, EPHA10, FRMD8P1, PNPLA1, IZUMO2, DNAH9, UNC93A, CNN2P3, KRTAP12-1,
NANOG, HSD17B13, CFAP54, GDA, IDO2, CTD-2521M24.4, AC019109.1, KRT18P67, OR2Z1, PGPEP1, CST9L, GYG2P1, CYP17A1, INGX, VPREB1, MAP4K1, LACTBL1, CYSLTR1, CH17-53B9.4, NEU2, BLK, RP11-223J15.2, RIMS2, LY6L, SPTB

Transcription factor: TBPL2 (TATA-box binding protein like 2)
